# Bartter disease type 4B

Organism: Homo sapiens
Source: GenCC gene-disease validity submissions

Genes (2):
- CLCNKA (chloride voltage-gated channel Ka): moderate (unknown, Ambry Genetics); limited (autosomal recessive, G2P)
- CLCNKB (chloride voltage-gated channel Kb): strong (autosomal recessive, G2P) PMID:15044642 PMID:18310267; definitive (digenic inheritance, Natera)

Identifier: MONDO:0000909
